# negative regulation of cell cycle g2/m phase transition

Organism: Homo sapiens
Source: Harmonizome dataset GO Biological Process Annotations 2015
Set type: biological process

Any process that stops, prevents or reduces the frequency, rate or extent of cell cycle G2/M phase transition. (Gene Ontology, GO_1902750)

Genes (10):
ATM, CHEK1, CLSPN, FHL1, HUS1, HUS1B, MACROH2A1, NAE1, TICRR, USP47

Link: http://amigo.geneontology.org/amigo/term/GO:1902750
